Chlorobaculum parvum NCIB 8327: curated Gene Ontology annotations
Source: UniProt-GOA
Evidence codes: ISS sequence or structural similarity

plasma membrane (cellular component, GO:0005886)
- pscC (Photosynthetic reaction center cytochrome c-551): located in, ISS
